ETV3L (ETS variant transcription factor 3 like)
Homo sapiens, ChEA3, GTEx co-expression library

Content: the 300 genes whose expression follows the factor's most closely across GTEx samples

Co-expressed genes (300):
CD80, EBI3, LINC00158, LTA, SLAMF1, CD70, IFNA2, CLEC17A, MIR155HG, LY75, MIR3142HG, NEUROG2, CD226, LINC01732, CCNI2, TNFSF9, XXYLT1-AS2, SLAMF7, MCOLN2, TNF, CD40, TNFRSF13B, IFIH1, LINC02539, LINC01307,
TNFRSF8, IRF4, B3GNT2, WNT10A, VASH2, FCER2, CCR8, LGALS14, NFKBIE, BTLA, CD48, TLR7, TSPAN33, POU2AF1, IL21R, PAX5, BCAS4, LINC00996, SPN, PMAIP1, IFNA13, HLA-DQA1, TMEM277P, P2RY10, LINC01694,
IL4I1, HMSD, OAS2, IL23R, SCARNA9, LINC01749, RAD54B, WDFY4, LINC01056, CSTF3-DT, CLNK, TLR10, CLECL1, NCR2, SEMA7A, OFCC1, FAM215A, HMX3, CCR7, AICDA, MIR3681HG, NEK6, IKZF3, TNFSF11, HMHB1,
RUMY4, IKZF2, SAILR, OAS3, PIK3CD-AS2, IFNA6, GCSAM, LINC03040, TRAF1, TMSB4X, IRF5, GPR15, IFI44L, ENO1, TCL1A, BFSP2, GSDME, ZNF318, STAP1, PNOC, AP1S3, LRP8-DT, CLLU1-AS1, MCM2, SPIB,
TRAF3, ANGPTL6, RUMY2, LINC01258, STAT1, ZNF878, GAPDH, ATAD5, ANKRD33B, GPR55, APELA, EML2-AS1, LINC01572, GLYATL1B, RHEBL1, TLK1, TNFRSF13C, FGF8, AGPAT5, KCNQ5-IT1, EED, BLNK, DUSP2, DDN-AS1, EIF2AK2,
FIRRE, USP18, OR2T10, ZNF724, CD274, LINC01675, PIF1, CCDC26, HLA-DPB2, RFX3-DT, PLEKHG7, SLC9A7, OR2G6, FAM111B, PPAT, E2F7, LINC01215, OCSTAMP, ZCCHC7, ZMAT3, HMX2, OR6S1, TNFRSF17, ZC3H12D, IL4,
TEC, CLLU1, ZC3H12C, TTF2, CCL22, ZNF695, LINC01033, EGOT, CENPM, CLEC2D, LPXN, MIR5195, MLLT3, PAICS, TIFA, CD79A, TMEM131L, SH3KBP1, TEX9, HLA-DRA, MND1, RNU5A-1, MAD2L1, OR2T3, MX1,
APOBEC3H, PRDM13, PGAM1, SNX25, RUMY1, SGO1, MKI67, ESCO2, TYMS, OSTN-AS1, RUFY4, LACTB2-AS1, IL9R, HELLS, RRM2, PGK1, POU2F2, EAF2, DEPDC1B, BORA, KIF2A, SCIMP, NUSAP1, WDHD1, PLCG2,
BIRC3, TTC41P, PIM2, ENTPD1, CALHM3, XRCC2, HVCN1, FCRLA, BATF, DLGAP4-AS1, EDEM1, RAD51AP1, VRK1, ZBTB32, UBR5, RAB39A, CENPH, SLAMF6, NUP210, EME1, ORC6, KRT19P2, CPOX, MTFR2, SAMD10,
BCL2, TEDC2, APOBEC3G, AHRR, BRCA2, FFAR1, RFC3, PARP1, DTL, IRAG2, RPA3, AURKB, ZFP69B, BUB1, WDR54, CDC42SE2, MYBL2, CCT8, MNX1-AS1, POLQ, OR2T2, LINC01619, LINC00462, HLA-DOA, SEPTIN6,
HESX1, RAN, STIL, UBL7-DT, MACROD2, MS4A1, TRAIP, MYO1G, NCAPD2, CDT1, GINS2, RFX5, USP41P, ADGRF3, ALG10, TMPRSS3, LINC00426, RAB3GAP2, PGBD4, POLR3K, GINS4, LINC00471, HLA-DQB1, FAM30A, LY86-AS1,
PCNA, SLX4IP, ERH, MACC1, BRI3BP, GRAPL, CENPK, EXO1, SNRPD1, LINC01058, CCR6, C5orf34, IRF8, CENPA, ITGA4, CLEC12A-AS1, FANCB, SET, PSIP1, SERPINB9, WDR91, PI4K2B, STX18-AS1, LINC01480, GPR174
